Organism: Schizosaccharomyces pombe
Source: PomBase single-locus phenotype annotations

Genes whose perturbation gives this phenotype (1):
- num1 (dynein-anchoring factor Num1): num1delta (deletion, microscopy) PMID:16624923

Phenotype: abolished microtubule attachment to cell cortex
A cell phenotype in which the attachment of microtubules to the cell cortex does not occur.
Identifier: FYPO:0007168
Synonyms: abolished microtubule anchoring at cell cortex; abolished microtubule cortical anchor activity
Parent terms: is a binding phenotype
